endocytosis
Candida tropicalis MYA-3404, Gene Ontology annotations

A cellular process in which cells take up external materials or membrane constituents by the invagination of a part of the plasma membrane to form a new membrane-bounded vesicle.

Identifier: GO:0006897
Synonyms: endocytic import into cell; vesicle endocytosis
Parent terms: is a import into cell
Child terms with annotated genes: receptor-mediated endocytosis (4)
Aspect: biological process
Evidence codes: IEA electronic annotation

Genes annotated directly: acts upstream of or within, IEA (17):
END3, ABG1, VRP1, VPS34, PAN1, PEP12, SLA1, CTRG_01231, MYO5, SLA2, TFP1, SUR7, VPH1, WAL1, RVS161, RVS167, AGE3

Further genes annotated to more specific terms (3):
- CTRG_00099 (CFEM domain-containing protein)
- RBT5 (Rbt5p)
- APM4 (Apm4p)
